# uropod membrane

Organism: Macaca mulatta
Source: Gene Ontology annotations
Aspect: cellular component
Evidence codes: IEA electronic annotation

The portion of the plasma membrane surrounding a uropod.

Genes annotated directly (2):
- SCIMP (SLP adaptor and CSK interacting membrane protein): located in, IEA
- ICAM5 (intercellular adhesion molecule 5): located in, IEA

Identifier: GO:0031259
Synonyms: uropodium membrane
Parent terms: is a cell projection membrane; is a cell trailing edge membrane; part of uropod
